Organism: Homo sapiens
Source: Harmonizome dataset GO Biological Process Annotations 2023
Set type: biological process
Association: gene-biological process associations from curated gene annotations
Measurement: association by literature curation

Genes (9):
- FGA (fibrinogen alpha chain)
- FGB (fibrinogen beta chain)
- FGG (fibrinogen gamma chain)
- GRP (gastrin releasing peptide)
- HFE (homeostatic iron regulator)
- ILDR1 (immunoglobulin like domain containing receptor 1)
- INS (insulin)
- RASL10B (RAS like family 10 member B)
- TFR2 (transferrin receptor 2)

Gene list: positive regulation of peptide secretion
Any process that activates or increases the frequency, rate, or extent of peptide secretion. (Gene Ontology, GO_0002793)
Link: http://amigo.geneontology.org/amigo/term/GO_0002793
